Organism: Candidozyma auris
Source: Gene Ontology annotations
Aspect: cellular component
Evidence codes: IEA electronic annotation

Genes annotated directly (1):
- B9J08_004457: part of, IEA

GO term: CCAAT-binding factor complex
A heteromeric transcription factor complex that binds to the CCAAT-box upstream of promoters; functions as both an activator and a repressor, depending on its interacting cofactors. Typically trimeric consisting of NFYA, NFYB and NFYC subunits. In Saccharomyces, it activates the transcription of genes in response to growth in a nonfermentable carbon source and consists of four known subunits: HAP2, HAP3, HAP4 and HAP5.
Identifier: GO:0016602
Parent terms: is a RNA polymerase II transcription regulator complex
